Organism: Homo sapiens
Source: Gene Ontology annotations
Aspect: molecular function
Evidence codes: EXP inferred from experiment; IEA electronic annotation; TAS traceable author statement

Genes annotated directly (2):
- GYS2: enables, TAS; IEA
- GYS1: enables, EXP PMID:21356517; IEA

GO term: glycogen synthase activity, transferring glucose-1-phosphate
Catalysis of the reaction: UDP-glucose + (1,4)-alpha-D-glucosyl(n) = UMP + (1,4)-alpha-D-glucosyl(n)-glucose-1-phosphate.
Identifier: GO:0061547
Parent terms: is a transferase activity, transferring phosphorus-containing groups
